Organism: Mus musculus
Source: Alliance of Genome Resources curated wild-type expression
Aspect: anatomical structure

Genes expressed here (2):
- Pecam1 (platelet/endothelial cell adhesion molecule 1): (TS14, immunohistochemistry) PMID:17936262
- Sgk1 (serum/glucocorticoid regulated kinase 1): (TS14, RNA in situ) PMID:14613977; (TS15, RNA in situ) PMID:14613977

Structure: foregut-midgut junction vascular element
Identifier: EMAPA:16566
Parent terms: is a alimentary system vascular element; part of foregut-midgut junction
